MBD4 (methyl-CpG binding domain 4, DNA glycosylase)
Homo sapiens, ChEA3 tissue library, circulatory

Content: genes co-expressed with the factor in samples of this tissue

Co-expressed genes (300):
RP11-159D12.5, CH17-5A7.1, PPIL4, KRCC1, RWDD1, ZNF23, FRG1, TNFAIP6, PDCD10, LARP7, NRBF2, MPHOSPH10, TAX1BP1, SYF2, CETN3, SMIM20, RP11-134F2.8, SPAG16, PTER, USP16, CDC40, RBM34, SEPTIN7, ATG3, RP4-777O23.3,
PPFIA1, EBAG9, CCDC59, KIZ, TCEA1, RSL24D1, THUMPD3, DUSP11, OFD1, ARL13B, MTIF2, SHOC2, CWF19L2, BCAS2, MRFAP1L1, ANKRA2, NIFK, SLTM, PRPF39, EEF1B2P3, ESF1, LL22NC03-80A10.6, TDP2, MAPK6, SRP19,
BBOF1, PDCD5, SLU7, SUPT3H, CLINT1, PSMD6, RPL34, TMF1, CYLC2, DDX50, THUMPD2, GTF2H1, PIM1, ZCRB1, ARFGAP3, LACC1, EIF2S2, WASHC3, IWS1, R3HCC1L, CEP63, ZNF277, ZBED11, CYB5D1, THOC2,
AZI2, CTB-79E8.3, TYW3, CHMP2B, COX6C, NOL8, FAM133B, HSD11B1, RAD17, IFT74, FAP, UBLCP1, DNAJC1, NUCB2, MTRES1, ETAA1, ZC3H15, LIPN, CWC22, RP11-49K24.6, NFYB, CCDC28A, C11orf58, CCDC174, DYNC2LI1,
MRPS31P4, RP11-466H18.1, RNMT, COMMD2, TLE4, RPL13AP5, RBIS, ZNF502, ZNF226, CDNF, FYRD1, ZNF143, GOLGA5, AASDH, CFAP96, MMP19, QNG1, GPBP1, NPR3, MED7, AB019441.29, URI1, RP11-20O24.4, IFT57, EMC2,
MCMDC2, HMGB1P31, CGRRF1, ATP2B1, DDX18, TREML2, UQCRB, GTF2F2, NOP58, FGF7, KATNA1, DNAJC19, CEBPZ, ATG12, TIPRL, GORAB, IMPACT, IK, TXLNG, PIGBOS1, SPTY2D1, KLF2P4, RP11-65B7.2, PRMT9, SEC62,
CCDC112, PNPLA8, MED4, CCL7, LEO1, NUB1, ANKMY2, SHLD2, MCUR1, AL592183.1, LNP1, RP11-275I14.2, MCEE, RUNX2, MMADHC, CEP162, IQCH, LSM3, TMEM232, GOPC, RPL23AP2, PUM3, CFAP36, MIA3, ZMAT2,
TIMM8AP1, PEX3, CFAP300, STXBP3, RBM7, TSPYL2, DNAJC2, TMPRSS11BNL, TTF1, LZIC, OR52A5, PPWD1, ZNF217, YEATS4, CCL11, LZTFL1, COMMD3, ZNF80, DPM1, RAB28, CCDC77, COMMD6, NSA2, LRRFIP1P1, DDX24,
GLRX, SERF1AP1, ZMAT4, MRPS31, SFT2D1, FIP1L1, TOPORS, GLMN, EED, DNAH5, SHLD2P1, CSPP1, PRPF18, FRG1CP, AC026348.1, HMGB1P22, CATSPERE, EID3, MTERF3, GOLGB1, STEAP1, ASNSD1, TMEM263, GCC2, HSD17B7P2,
FSAF1, SNRPB2, FAM229B, IFTAP, ZNF304, AP3B1, STIM2, USP47, FMO4, RUFY1, CHUK, CCPG1, DPP4, OSBPL8, DARS1, FAS, DORIP1, ZNG1B, PMPCB, LIPM, FBXO8, TM2D3, ERICH1, ARIH2OS, RP11-611O2.3,
KRT18P59, SRSF5, NAMPTP1, VTA1, BBS7, RP11-563H6.1, RHCE, ZNF350, EFCAB7, MRPL42P4, RP11-1212A22.4, WDR44, IL36RN, ZNF181, MRPS22, ZCWPW2, FER1L6, PPCS, KYAT3, BTBD8, DNAJC25-GNG10, TUT7, NPHP1, DNAJC25, RPS24P17,
RDH14, AK7, RP11-33E24.3, FST, SSB, RP11-255I10.1, TREM1, BCL2L2-PABPN1, DMGDH, NPM1P42, TMEM220, HAT1, ARID4B, RPF1, ZCWPW1, LPAL2, CXCL8, ODR4, IMMP1L, ISCA1, PIERCE2, SELENOS, VAMP7, SDAD1P1, RPL36AP40
